Organism: Drosophila melanogaster
Source: Gene Ontology annotations
Aspect: molecular function
Evidence codes: IBA biological aspect of ancestor; IDA direct assay; IPI physical interaction

Genes annotated directly (4):
- lncRNA:CR33942 (long non-coding RNA:CR33942): enables, IDA (has input Dif; part of positive regulation of Toll signaling pathway; has input dl; part of positive regulation of Toll signaling pathway) PMID:35379744
- Charon (charon): enables, IDA PMID:27527593
- cact (cactus): enables, IPI with Dif PMID:7479760; IPI with dl PMID:7479760; IBA
- asRNA:CR46018 (antisense RNA:CR46018): enables, IDA (has input Dif; part of positive regulation of Toll signaling pathway; has input dl; part of positive regulation of Toll signaling pathway) PMID:34174242

GO term: NF-kappaB binding
Binding to NF-kappaB, a transcription factor for eukaryotic RNA polymerase II promoters.
Identifier: GO:0051059
Parent terms: is a RNA polymerase II-specific DNA-binding transcription factor binding
